MARK3 (microtubule affinity regulating kinase 3)
Homo sapiens, KEA3, NetworKIN library

Content: substrates predicted by NetworKIN

Predicted substrates (24):
HDAC7, HROB, PRKCQ, HDAC4, PAWR, PRICKLE1, RPGRIP1, KSR1, FRAT1, PRICKLE2, YWHAZ, GRIK4, VANGL1, IKBKB, MEX3D, AXIN1, USP16, MAP4, PKP2, CDC25C, SFN, RASGRF1, RPL19, MAP2
